Organism: Mus musculus
Source: miEAA, miRWalk GO mature

microRNAs (7):
mmu-miR-709, mmu-let-7b-5p, mmu-miR-340-5p, mmu-miR-15a-5p, mmu-miR-149-5p, mmu-miR-324-3p, mmu-miR-101a-3p

microRNA set: GO0015758 glucose transport
